Organism: Homo sapiens
Source: miEAA, miRPathDB GO Biological process mature

microRNAs (2):
hsa-miR-126-3p, hsa-miR-146a-5p

microRNA set: response to ultrasound
